# NFKB2

Organism: Homo sapiens
Source: miEAA, NPInter mature

microRNAs (6):
- hsa-miR-29b-2-5p
- hsa-miR-449a
- hsa-miR-449b-3p
- hsa-miR-34a-3p
- hsa-miR-29a-5p
- hsa-miR-34c-5p
